GO term: alpha-N-acetylglucosaminidase activity
Species: Dictyostelium discoideum
Database: Gene Ontology annotations
Description: Catalysis of the hydrolysis of terminal non-reducing N-acetyl-D-glucosamine residues in N-acetyl-alpha-D-glucosaminides.
Identifier: GO:0004561
Parent terms: is a hexosaminidase activity
Aspect: molecular function
Evidence codes: IBA biological aspect of ancestor

Genes annotated directly (1):
- naglu (hypothetical protein): enables, IBA
